dopaminergic neuron axon guidance
Homo sapiens, miEAA, miRPathDB GO Biological process mature

microRNAs (1):
hsa-miR-26a-5p
